# Lhx2 (LIM homeobox protein 2) (part 3 of 3)

Organism: Mus musculus
Source: UniBind robust binding sites
Method: ChIP-seq peaks with a well-placed motif match, within 1000 bases of a transcription start site; from most of the collection's experiments

Genes with a site, most supported first, continued:
ENSMUSG00000086546, ENSMUSG00000085768, Wipf1, Gm13708, Chn1, Gm28640, Ift70b, Rbm45, Fkbp7, Ccdc141, Sestd1, Cwc22, Gm13726, Itga4, Cerkl, Neurod1, Pde1a, Dnajc10, Dusp19, Itgav, Zswim2, Ctnnd1, ENSMUSG00000097187, Serping1, Ube2l6,
Slc43a1, Or4b1b, Ptprj, Nup160, Fnbp4, Agbl2, Mtch2, Gm13778, Ddb2, Pacsin3, Arfgap2, Ckap5, Harbi1, Atg13, Ambra1, Dgkz, Pex16, Mapk8ip1, ENSMUSG00000085261, Mir7222, Tspan18, Alkbh3, Hsd17b12, Ttc17, 2810002D19Rik,
Gm10801, Iftap, Gm13874, A930006I01Rik, Elf5, Nat10, Caprin1, Lmo2, Cstf3, Prrg4, Eif3m, Paupar, Gm29053, BB218582, Mettl15, Ccdc34, Or4k51, Slc12a6, Katnbl1, Arhgap11a, Cdin1, Gm13977, G630016G05Rik, ENSMUSG00000086328, ENSMUSG00000103562,
ENSMUSG00000099470, Mir674, Fam98b, Inafm2, Knstrn, ENSMUSG00000084802, Ccdc32, Rpusd2, Rad51, Rmdn3, Gchfr, Gm14137, Vps18, Oip5os1, Rpap1, Mga, Mapkbp1, Snap23, Stard9, Tmem62, Mapda, Lcmt2, Trp53bp1, Map1a, Ell3,
Hypk, Serinc4, ENSMUSG00000081967, Frmd5, Golm2, Gm14019, Sord, ENSMUSG00000081219, ENSMUSG00000087017, Cep152, Cops2, Galk2, Gabpb1, ENSMUSG00000098024, Itpripl1, Stard7, ENSMUSG00000103957, Astl, Morrbid, Anapc1, Chchd5, A730036I17Rik, Ckap2l, Gm14023, F830045P16Rik,
Sirpa, Stk35, Dnaaf9, ENSMUSG00000087405, Pank2, Rnf24, Smox, 5330413P13Rik, Prnp, Prn, Tmem230, Pcna, ENSMUSG00000087377, 4921508D12Rik, Mcm8, Trmt6, Crls1, Gm14104, ENSMUSG00000086650, Tmx4, Gm14210, Mkks, Slx4ip, Gm56450, Btbd3,
Flrt3, Kif16bos, Pcsk2, Pcsk2os1, Gm5535, Snx5, Mgme1, Dtd1, Insm1, Kiz, Xrn2, Nxt1, Gzf1, Cstdc2, Cst3, Gm38221, Zfp120, Zfp937, Abhd12, Nanp, Fkbp1a, ENSMUSG00000087433, Snph, Mir1953, Fam110a,
Scrt2, Tbc1d20, H13, Tpx2, Ttll9, Pdrg1, Kif3b, Asxl1, 2500004C02Rik, Bpifb4, E2f1, Pxmp4, Zfp341, ENSMUSG00000097602, Raly, a, Map1lc3a, Pigu, Mir695, Ncoa6, Gm17581, Eif6, Gm16098, Uqcc1, Cep250,
Nfs1, Romo1, Phf20, Dsn1, Rpn2, Mroh8, Manbal, Blcap, Tti1, Rprd1b, Snhg17, Gm25129, Sack1d, Gm14221, Top1, Gm45447, Srsf6, Sgk2, Mybl2, Gm11454, Oser1, ENSMUSG00000099632, Ada, Ywhab, Pltp,
Elmo2, Zfp663, Zfp334, Zmynd8, Sulf2, Rnf114, Gm14321, ENSMUSG00000087684, Gm14250, Tshz2, Bcas1os2, Aurka, Cstf1, Rtf2, LOC118568483, Rab22a, Stx16, Gnas, ENSMUSG00000082641, ENSMUSG00000078872, 4930591A17Rik, Lsm14b, Gm14339, Mir124a-3, ENSMUSG00000098051,
Arfgap1, Pex2, Il7, Hey1, C230057A21Rik, Zbtb10, Fabp5, Impa1, Ca2, Mir124-2hg, Bhlhe22, ENSMUSG00000096391, Mtfr1, ENSMUSG00000082766, Cp, Gm43671, Nlgn1, Ect2, 1700125G22Rik, Nceh1, Ghsr, Pld1, Tnik, Samd7, Gm2979,
Prkci, Cldn11, Pik3ca, Zfp639, Gnb4, ENSMUSG00000102498, Gm37398, ENSMUSG00000106584, ENSMUSG00000092242, Mir1897, Sox2, ENSMUSG00000098254, Dcun1d1, ENSMUSG00000085655, Mccc1, Zfp267, ENSMUSG00000082878, ENSMUSG00000106441, Gm20755, Ankrd50, Pcdh18, 4930577N17Rik, Mgarp, ENSMUSG00000104166, Gm30074,
Ufm1, Exosc8, Alg5, Spart, Gm26671, Pfn2, Selenot, Plch1, Vmn2r3, Ssr3, Tiparp, Gm17402, Gfm1, 1110032F04Rik, Gm17641, Trim59, Ppm1l, 4930589L23Rik, Etfdh, 4930579G24Rik, ENSMUSG00000087123, Gria2, ENSMUSG00000056023, Ctso, Map9,
Plrg1, Tmem131l, Fbxw7, Gatb, ENSMUSG00000085527, Gm26343, Dclk2, Cd1d1, Kirrel1, Fcrl1, Fcrl5, Etv3, Hdgf, Mettl25b, 1700113A16Rik, ENSMUSG00000097280, Cct3, Tsacc, Bglap3, Pmf1, Gm42814, Mex3a, Ssr2, Rusc1, Entrep3,
Gba1, Mir92b, Muc1, Krtcap2, Flad1, Cks1b, Shc1, Kcnn3, Adar, Hax1, Gm19710, Rab13, Rps27, Ilf2, Chtop, S100a2, S100a11, Them5, Rorc, Gm43768, Selenbp1, Psmd4, Pip5k1a, Vps72, Lysmd1,
Scnm1, Gabpb2, Gm16740, Cdc42se1, Mllt11, Cers2, ENSMUSG00000093424, Arnt, Ctss, Hormad1, Golph3l, Gm42671, Aph1a, ENSMUSG00000106640, Otud7b, Mtmr11, H2bc21, H2ac20, Gm15444, ENSMUSG00000106431, H3c15, H3c14, H3c13, Gm42743, Gm20628,
H2bc18, ENSMUSG00000087610, Lix1l, Rbm8a, 6330549D23Rik, Gphr, Gja5, Bcl9, Chd1l, Gm43075, Prkab2, Mir7225, Sec22b, Gm15999, Gdap2, Wdr3, Gm43121, ENSMUSG00000106227, Ptgfrn, ENSMUSG00000072381, Gm43135, Mab21l3, Vangl1, ENSMUSG00000089916, Olfml3,
ENSMUSG00000085754, Ptpn22, Rsbn1, Gm43259, ENSMUSG00000022187, Lrig2, Slc16a1, Gm43584, Cttnbp2nl, Ddx20, Inka2, Gm43329, I830077J02Rik, Dennd2d, 2010016I18Rik, Lrif1, ENSMUSG00000105944, Gstm4, Amigo1, Psma5, ENSMUSG00000085102, Sars1, Stxbp3, Gm43097, Fndc7,
Prpf38b, Eeig2, Vav3, Prmt6, ENSMUSG00000105509, Olfm3, S1pr1, Gm9889, Extl2, Slc30a7, Rtca, ENSMUSG00000097311, ENSMUSG00000084674, Abca4, Bcar3, Gm43568, Usp53, Gm43285, Synpo2, Ndst4, Camk2d, Gm43009, ENSMUSG00000086679, Gm16958, Larp7,
Zgrf1, Alpk1, Tifa, Fam241a, Pitx2, Enpep, Rrh, Pla2g12a, Rpl34, Gm42997, Gm43522, Gm43524, ENSMUSG00000106095, Cyp2u1, ENSMUSG00000097761, Gm42874, Mir1895, ENSMUSG00000097911, Bdh2, Ube2d3, 4930539J05Rik, Nfkb1, Ppp3ca, Gm42822, Gm567,
H2az1, ENSMUSG00000105676, Dnajb14, Dapp1, Trmt10a, Mttp, Metap1, Tspan5, Pdlim5, Gbp2, Gtf2b, Pkn2, Gm43646, 9530052C20Rik, Lmo4, Selenof, Hs2st1, Odf2l, ENSMUSG00000105959, Bcl10, Dnai3, Gm22078, Gm37041, Gm42949, ENSMUSG00000105698,
ENSMUSG00000058508, Cryz, Tyw3, 1810013D15Rik, Cth, Ankrd13c, Wls, Gm24016, Sdcbp, Ca8, Rab2a, Chd7, Asph, Rps11-ps3, Ints8, Rad54b, Fsbp, Gm11833, Gem, Tmem67, Gm37985, ENSMUSG00000080359, Runx1t1, Otud6b, Necab1,
Nbn, Wwp1, Ccnc, Faxc, Fbxl4, Gm37900, Ndufaf4, Map3k7, Ankrd6, Pnrc1, Rngtt, Akirin2, Slc35a1, 4933428C19Rik, Dnaja1, Mir207, Nfx1, Ubap2, Gm26049, Kif24, Nudt2, Myorg, Dnajb5, Tesk1, Gba2,
Rgp1, Gne, ENSMUSG00000086211, 5730488B01Rik, Pax5, Zcchc7, 1700055D18Rik, Exosc3, Dcaf10, Col15a1, ENSMUSG00000098518, Tex10, Zfp189, Mrpl50, ENSMUSG00000087077, ENSMUSG00000081504, Klf4, ENSMUSG00000085654, ENSMUSG00000089286, Lpar1, Ugcg, Hsdl2, Inip, Snx30, Prpf4,
Cdc26, Wdr31, Atp6v1g1, Gm11484, Gm11250, Tle1, C630043F03Rik, Kdm4c, Ptprd, Mpdz, ENSMUSG00000084595, Zdhhc21, ENSMUSG00000096801, Gm11414, Gm25899, Gm27046, Haus6, Focad, Ifnz, Gm12609, Mir6402, Ift74, ENSMUSG00000084624, Junos, Hook1,
9530080O11Rik, ENSMUSG00000048747, Nfia, Atg4c, Foxd3, ENSMUSG00000086096, Gm12795, Mier1, Dnai4, Dab1, C8a, Plpp3, Gm54246, Gm12746, Cyb5rl, Mrpl37, Gm12802, Tceanc2, Lrrc42, Ift25, 4930407G08Rik, Slc1a7, Gm23138, Kti12, Faf1,
Dmrta2, ENSMUSG00000085256, Spata6, Gm12830, Cmpk1, Tal1, Cyp4b1-ps1, Mknk1, Tmem275, Nsun4, ENSMUSG00000028698, ENSMUSG00000082592, Gpbp1l1, Ccdc17, Btbd19, ENSMUSG00000096280, Rnf220, Gm12828, Eri3, Dmap1, Artn, Gm23382, Cdc20, Or13p10, Gm12862,
Gm12898, Ybx1, Gm37817, Ppcs, Zmynd12, Rimkla, Foxj3, Hivep3, Ctps1, Zfp69, Zmpste24, Mfsd2a, ENSMUSG00000086443, Mycl, Macf1, ENSMUSG00000087307, Inpp5b, Zc3h12a, Mrps15, Stk40, Eva1b, Ago1, Zmym1, Tmem35b, Smim12,
Gjb3, Zscan20, Ak2, Rbbp4, Zbtb8os, Ccdc28b, Kpna6, Khdrbs1, Adgrb2, ENSMUSG00000087451, Gm25261, Tmem200b, Gm12992, Epb41, ENSMUSG00000070717, Rab42, Rcc1, Snora73a, Snhg3, Phactr4, Med18, Sesn2, Rpa2, Themis2, Stx12,
Fgr, Ahdc1, Tmem222, Sfn, Hmgn2, Cep85, Pafah2, Stmn1, ENSMUSG00000092812, Maco1, Ifnlr1, Fuca1, Hmgcl, ENSMUSG00000059291, Id3, Asap3, Zfp46, ENSMUSG00000066178, Kdm1a, Lactbl1, Ephb2, 1700037C06Rik, Gm13001, Ece1, Eif4g3,
Hp1bp3, ENSMUSG00000078519, Pla2g5, Pla2g2e, Micos10, Aldh4a1, 4933427I22Rik, Arhgef10l, Crocc, Gm13074, Spen, Gm13059, Kazn, Gm13230, LOC118568704, 2510039O18Rik, Mad2l2, Gm13206, Ubiad1, Tardbp, Ciroz, Gm13203, Pgd, Lzic, Nmnat1,
Gm24381, ENSMUSG00000086949, Pik3cd, Gm13068, Gpr157, Rere, Gm13091, Park7, Tnfrsf9, Vamp3, ENSMUSG00000085593, Camta1, Zbtb48, Plekhg5, Espn, Rpl22, Ttc34, Prxl2b, Cdk11b, Gm16023, Ints11, Cptp, Mir200a, Mir429, Mir200b,
9430015G10Rik, Samd11, ENSMUSG00000111895, Gm42435, Krit1, Cldn12, Gtpbp10, Cfap69, Gm15730, Adam22, Dbf4, Slc25a40, Abcb1a, Abcb1b, Gm5106, Speer1c, Sema3e, Gm9758, Gm52805, Speer8-ps1, Speer4cos, Speer4c1, Cacna2d1, Cd36, Magi2,
Gm29254, A630072M18Rik, Ccdc146, Armc10, Fbxl13, Napepld, Gm16113, Gm42948, Rint1, Klhl7, Kcnh2, Slc4a2, Fastk, Gbx1, Chpf2, Xrcc2, Dpp6, Tyms, Selenoi, Agbl5, Atraid, Slc30a3, Gm9924, Gm43660, AI839979,
Gm43809, Rbks, Babam2, Fosl2, Gm43312, Pisd, ENSMUSG00000081618, Maea, Nkx1-1, Slbp, ENSMUSG00000106834, ENSMUSG00000106896, Mxd4, Sh3bp2, Nop14, Grk4, Htt, Acox3, Grpel1, 2210406O10Rik, Tbc1d14, Gm42507, Man2b2, Wfs1, Jakmip1,
Gm20052, Tmem128, Nkx3-2, Gm16223, Gm43021, Fbxl5, Gm43182, Cd38, Gm43183, Med28, Fam184b, 9630001P10Rik, Gm43201, Gm43605, Ppargc1a, Gm43177, Dhx15, C130083M11Rik, Pi4k2b, Smim20, Cckar, 5830416I19Rik, Pgm2, Tbc1d1, C030018K13Rik,
ENSMUSG00000093029, Tlr1, Klhl5, Wdr19, Ube2k, Gm42725, Pds5a, N4bp2, ENSMUSG00000106978, Gm42646, Gm43004, Rhoh, ENSMUSG00000106768, Gm43772, Limch1, Shisa3, ENSMUSG00000106947, ENSMUSG00000085363, Atp8a1, Gm5108, 4930425K10Rik, Gm43373, Kctd8, ENSMUSG00000093129, Gm42569,
Atp10d, ENSMUSG00000106136, Gm43499, Fryl, ENSMUSG00000107087, Spata18, Usp46, Scfd2, Gm28865, ENSMUSG00000089481, ENSMUSG00000107020, Srd5a3, Aasdh, Srp72, Spmap2l, Hopx, ENSMUSG00000085858, Polr2b, Noa1, Stap1, Ugt2a2, Sult1e1, ENSMUSG00000105013, Utp3, Ankrd17,
Pf4, Cdkl2, G3bp2, Uso1, Ppef2, Naaa, Ccng2, Mrpl1, Gm33370, Gm33100, Gm9484, Bmp2k, Gm2861, Antxr2, ENSMUSG00000045238, ENSMUSG00000104545, Sec31a, Gm19620, Plac8, Coq2, Mrps18c, Helq, Gm43511, Aff1, Klhl8,
Mir5619, Gm43545, ENSMUSG00000097877, Spp1, Gm42793, Gm26519, Lrrc8c, ENSMUSG00000085771, Zfp326, Gm43817, Gm17304, Gm22557, Ephx4, Gm42902, Dipk1a, Mtf2, Ccdc18, Tmed5, Pigg, Gm43081, Idua, Crlf2, Ankle2, ENSMUSG00000104970, A630023P12Rik,
Ulk1, Chek2, Hscb, Gm42778, Mn1, C130026L21Rik, E130006D01Rik, Tpst2, Srrd, Hps4, ENSMUSG00000104576, Lhfpl7, Sart3, Iscu, Tmem119, Ssh1, Kctd10, Ube3b, 4930515G01Rik, Oasl2, ENSMUSG00000086054, Hnf1aos2, Sppl3, ENSMUSG00000107054, Mlec,
Gm13831, Coq5, Cox6a1, ENSMUSG00000107288, ENSMUSG00000107353, Cit, Fbxw8, Med13l, Slc8b1, Ddx54, Rita1, Rasal1, Gm15749, Gm43068, ENSMUSG00000104872, Ccdc63, Camkk2, Gm43684, Tmem120b, Rhof, Cfap251, Gm42651, Hip1r, Pitpnm2os2, Cdk2ap1,
Gm37415, Sbno1, ENSMUSG00000099144, Snrnp35, Ddx55, Tctn2, Gm42838, Scarb1, Ubc, Gm10382, Bri3bp, Gm24839, Slc15a4, Gm43474, Stx2, Sfswap, ENSMUSG00000104873, Psph, Cct6a, Sumf2, Chchd2, Asl, Crcp, Tpst1, Sbds,
Tyw1, Auts2, ENSMUSG00000104987, Gm42439, Gm42995, Gm43188, Gm10051, Rcc1l, B230377A18Rik, Bud23, Dnajc30, Nsun5, Hip1, Ccl24, Gm43123, Rhbdd2, Prkrip1, 4933404O12Rik, Plod3, Znhit1, Ufsp1, Mir8116, Ephb4, Irs3, Nyap1,
Spacdr, Zkscan1, Zscan21, Ap4m1, Mcm7, ENSMUSG00000084469, Pdgfa, Dnaaf5, ENSMUSG00000086873, Get4, Gpr146, Eif3b, Iqce, Card11, Sdk1, Rnf216, Ints15, Gm42501, Gm42502, Lmtk2, Zkscan14, Zkscan5, Usp12, ENSMUSG00000104845, Mtif3,
Lnx2, Polr1d, Gsx1, D5Ertd605e, Gm43460, Pan3, Slc46a3, Gm50627, 8430423G03Rik, Gm15408, Gm15411, Hmgb1, Tex26, Wdr95, Hsph1, Vps50, Gng11, Bet1, Dlx5, ENSMUSG00000083620, Tmem106b, Tmem168, Samtor, Foxp2, Gm4876,
Met, Capza2, St7, Gm42852, ENSMUSG00000106871, Ing3, Fam3c, ENSMUSG00000096079, Ptprz1, Gm5989, Fezf1, Atp6v1f, Strip2, Nrf1, Ube2h, 1700095J07Rik, Klhdc10, ENSMUSG00000099073, Gm44296, Klf14, Lncpint, Gm13853, Cald1, Slc23a4, Cnot4,
Creb3l2, Zc3hav1, Ubn2, Kdm7a, Gm49041, Agk, Trbv10, Trbv23, ENSMUSG00000103042, Trbj1-1, Trbj1-2, Trbj1-3, Trbj1-4, Trbj1-5, Trbj1-6, Trbj1-7, Trbv31, 2010310C07Rik, Gm44731, Gm44282, Ezh2, Gm25283, Zfp212, Gm6443, Lrrc61,
AI854703, Gimap9, Gimap5, ENSMUSG00000107574, Ccdc126, Fam221a, Cycs, 5430402O13Rik, Npvf, Hoxa3, Gm28308, Hoxa7, Hoxa9, Tax1bp1, Gm43966, Gm4872, Tril, Gm16499, Znrf2, Mindy4, Ppp1r17, Pde1c, Lancl2, Herc3, Gm43905,
Tigd2, Mmrn1, Grid2, ENSMUSG00000108242, Atoh1, Smarcad1, Gm44060, Gm44061, Gm44233, Gm44281, Gm44052, Igkv9-129, Igkv17-127, Igkv11-114, Igkv15-101, Igkv19-93, Igkv4-92, Gm42925, Igkv4-90, Igkv4-86, Igkv6-32, Igkv8-30, Igkc, Krcc1, Rnf103,
Mrpl35, Rnf181, Vamp8, Mat2a, Particl, Retsat, Elmod3, Dnah6, Suclg1, Gcfc2, Mrpl19, Aup1, Htra2, Pcgf1, Tet3, B230319C09Rik, Dguok, Stambp, Tex261, ENSMUSG00000108525, Dysf, Gm43588, Tprkb, Nat8f1, Dusp11,
4930553P18Rik, Tia1, Pcbp1, 1600020E01Rik, Mxd1, Snrnp27, Gmcl1, Gm44036, Gm44418, ENSMUSG00000108118, Cnbp, ENSMUSG00000107798, Hmces, Gm26636, Gm5577, Rpn1, Ruvbl1, Mgll, ENSMUSG00000097730, Gm43999, Gm43937, Chchd6, Txnrd3, Nup210, Hdac11,
Tmem43, Chchd4, Slc6a6, Nr2c2, Mitf, Gm20705, ENSMUSG00000088699, ENSMUSG00000108074, Gm43948, Gm43942, ENSMUSG00000097834, Chl1, Cntn6, Trnt1, Setmar, Sumf1, Bhlhe40, 0610040F04Rik, Lmcd1, ENSMUSG00000094189, Setd5, Gt(ROSA)26Sor, Gm44167, Atp2b2, Atg7,
Vgll4, Gm44079, Tsen2, Rpl32, Snora7a, Tmcc1, ENSMUSG00000092625, Zfand4, Or6d14, Zfp637, Csgalnact2, Adipor2, Wnt5b, Rad52, ENSMUSG00000097831, Cecr2, Mical3, Usp18, Gm44148, Gm16556, Dppa3, Necap1, Vmn2r27, Clstn3, C1rb,
Mir141, Gm29008, ENSMUSG00000055818, Pianp, Nop2, 4930417O13Rik, Ano2, Gm10415, Ferry3, Ccnd2, Gm43635, Gm43636, Gm44190, Fkbp4, Gm10069, ENSMUSG00000107946, BC035044, BC064078, Clec2d, Gm47861, Cd69, Clec2m, Clec12a, Clec12b, Clec7a,
Klra7, Klra1, Smim10l1, Gm17088, Bcl2l14, ENSMUSG00000107728, Borcs5, 2810454H06Rik, Lockd, Ddx47, Emp1, Atf7ip, Gm44140, H4c16, Gm43969, Smco3, Arhgdib, Strap, Dera, Pyroxd1, Sox5, Sox5os2, Gm15687, Bcat1, Etfrf1,
Gm43909, Bhlhe41, Sspn, Fgfr1op2, Ints13, Gm44022, Tmtc1, Ipo8, 2610017A05Rik, Sinhcaf, Gm15781, Amn1, Bicd1, Tsen34, Mboat7, Rps9, Ttyh1, Ppp1r12c, Ube2s, Zfp628, Ssc5d, U2af2, Gm45133, Zfp787, Gm45841,
Gm36371, Zfp667, Zscan18, Zfp324, Mzf1, Crx, Crxos, Ass-ps1, Selenow, Kptn, Tmem160, ENSMUSG00000065893, Slc1a5, Dact3, 9330104G04Rik, ENSMUSG00000108807, ENSMUSG00000086533, Sympk, Foxa3, ENSMUSG00000097266, Fosb, Polr1g, Ppp1r13l, Ercc2, A930016O22Rik,
Ppp1r37, Pvr, ENSMUSG00000090075, Zfp114, Zfp109, Pinlyp, Xrcc1, Arhgef1, Zfp574, Gsk3a, ENSMUSG00000108413, Egln2, Rab4b, Gm21983, Snrpa, Actmap, Numbl, ENSMUSG00000084974, Gm20479, Prx, ENSMUSG00000087371, Akt2, Map3k10, Zfp974, Psmc4,
Dll3, Supt5, Rps16, ENSMUSG00000077711, Plekhg2, Zfp36, Paf1, Med29, Pak4, Samd4b, Fbxo27, Sirt2, Nfkbib, Gm44702, Actn4, Ggn, Yif1b, 2200002D01Rik, Spint2, Ppp1r14a, Sipa1l3, Zfp940, Gm26554, Zfp420, Zfp74,
ENSMUSG00000063623, Zfp14, Zfp82, Zfp260, E130208F15Rik, Psenen, U2af1l4, Gm49396, Kmt2b, Mir3569, Lsr, Fam187b, Gramd1a, Kctd15, Gm12781, Pepd, Cebpg, ENSMUSG00000108333, ENSMUSG00000093153, Gm28514, Rpl17-ps9, Zfp536, Gm30684, Gm22203, 1600014C10Rik,
ENSMUSG00000108332, Pop4, Gm28453, Zfp619, ENSMUSG00000101153, AW146154, Gm20449, Zfp788, Zfp715, Nkg7, Etfb, Etfbl, Siglecl1, Klk1b16, Gm45122, Syt3, Lrrc4b, Josd2, Napsa, Kcnc3, 2310016G11Rik, Ptov1, Fuz, Gm15545, Prmt1,
Scaf1, Rpl13a, Tead2, Cd37, Bax, Bcat2, Dbp, Lmtk3, Cyth2, Gm45444, Tmem143, Syngr4, Odad1, Gm45442, Abcc8, E2f8, ENSMUSG00000109203, Nav2, Prmt3, Svip, Tubgcp5, Gm26097, Peg12, Gm45052, Gm32633,
Mtmr10, Gm45212, ENSMUSG00000086232, Tars3, 1810008I18Rik, Gm23042, Aldh1a3, Asb7, Gm44668, Lrrc28, Gm39027, Pgpep1l, ENSMUSG00000086628, Gm38584, Gm44535, ENSMUSG00000109280, Gm44948, Chaserr, Gm44734, ENSMUSG00000089391, ENSMUSG00000089522, Mir9-3, Gm45168, Zfp710, Prc1,
Fes, Iqgap1, Gm44899, Hdgfl3, Gm44919, 4933430H16Rik, ENSMUSG00000108861, Gm10610, Il16, Gm39043, Abhd17c, ENSMUSG00000097016, ENSMUSG00000109341, Fah, ENSMUSG00000092401, Gm44704, Fzd4, Hikeshi, Eed, E230029C05Rik, Gm44860, Picalm, 2310010J17Rik, Ccdc89, Tmem126a,
Gm44907, Tmem126b, Ccdc90b, ENSMUSG00000098066, ENSMUSG00000102555, Rab30, ENSMUSG00000074024, Ddias, Prcp, Gm26862, Tenm4, Alg8, Kctd14, Ints4, Lrrc32, ENSMUSG00000109149, Wnt11, Serpinh1, Pgm2l1, Gm34821, Gm37716, Rab6a, Plekhb1, ENSMUSG00000109171, ENSMUSG00000083121,
Xntrpc, Rnf121, Xndc1, Pgap2, Nup98, Trim12c, ENSMUSG00000052749, Fhip1b, Gm45885, Smpd1, Arfip2, ENSMUSG00000089847, Gm45799, ENSMUSG00000081911, Tpp1, Or5p5, Nlrp10, Eif3f, Stk33, Trim66, Gm44864, Ascl3, Tmem41b, Zfp143, ENSMUSG00000073867,
Swap70, Rnf141, Ctr9, Eif4g2, Tead1, ENSMUSG00000088671, Bmal1, ENSMUSG00000073862, Rras2, Copb1, Insc, 1110004F10Rik, ENSMUSG00000087621, ENSMUSG00000108650, Rps13, Gm44777, Gm44652, Tmc5, Ccp110, Vps35l, Ldaf1, 4930505K13Rik, ENSMUSG00000109578, Eef2k, Mettl9,
ENSMUSG00000053358, Gga2, Ubfd1, Ears2, Gm44664, Gm45847, Gm45846, Arhgap17, 3100003L05Rik, Il4ra, Xpo6, Sbk1, Sh2b1, Cln3, Ypel3, ENSMUSG00000055323, Tbx6, Ppp4c, Asphd1, ENSMUSG00000064429, Sephs2, Gm44729, Srcap, 1700008J07Rik, Phkg2,
Gm28198, Bcl7c, Mir762, Gm21974, Vkorc1, Fus, ENSMUSG00000108381, Armc5, Zfp696, Tgfb1i1, Rgs10, Gm32816, Gm44674, ENSMUSG00000108580, Nsmce4a, Plekha1, ENSMUSG00000086108, Bub3, Oat, Fam53b, Abraxas2, Ctbp2, Gm45671, Adam12, ENSMUSG00000109598,
Gm45240, Gm45426, Mgmt, 9430038I01Rik, Gm45682, Inpp5a, Mir6401, Gm16201, Echs1, Or12j2, Zfp941, Bet1l, Ric8a, Gm45785, Rnh1, Taldo1, Slc25a22, Tspan4, Polr2l, Ap2a2, Tollip, Ctsd, Lsp1, Gm38095, Shank2,
Cttn, Gm14376, Gm44929, LTO1, Bc1, Ccnd1, Gm16180, Insr, ENSMUSG00000089956, ENSMUSG00000084639, ENSMUSG00000109056, Gm45076, Mir7654, ENSMUSG00000085573, Gm33175, Gm45560, Tubgcp3, 4931415C17Rik, ENSMUSG00000086770, Mir9768, Cul4a, Pcid2, Coprs, Dlgap2, Kbtbd11,
ENSMUSG00000098322, ENSMUSG00000087363, Gm45493, 6820431F20Rik, Defb10, Atp7b, Alg11, Nek5, Nek3, Vps36, Gm15346, Ikbkb, Gpat4, ENSMUSG00000103925, Gm45412, Zmat4, ENSMUSG00000053979, Ido1, Adam9, Plekha2, ENSMUSG00000110148, Gm45745, Tacc1, Nsd3, Lsm1,
Bag4, Thap1, ENSMUSG00000110351, ENSMUSG00000109603, Adgra2, Eif4ebp1, Unc5d, Mak16, Pofut3, Ubxn8, Rbpms, Saraf, Gm29243, ENSMUSG00000110130, Cldn23, Cyp4v3, Gm45457, Snx25, Acsl1, Cdkn2aip, Dctd, ENSMUSG00000100706, Gm45829, Spata4, ENSMUSG00000089708,
Wdr17, ENSMUSG00000110047, Fbxo8, Cep44, ENSMUSG00000110238, Galnt7, Hpf1, ENSMUSG00000045746, Palld, 4930512H18Rik, Gm45518, Tmem192, Gm45242, Marchf1, Csgalnact1, ENSMUSG00000110594, Atp6v1b2, Slc18a1, Zfp930, Gm10033, Zfp868, Zfp964, Zfp963, Gmip, Lpar2,
Upf1, Klhl26, ENSMUSG00000110052, Gm45546, Mast3, Ano8, Bst2, Fcho1, Zfp882, Zfp961, Cyp4f18, ENSMUSG00000088460, ENSMUSG00000083922, Med26, Hmgxb4, Tom1, Gm45822, ENSMUSG00000099012, Arhgap10, ENSMUSG00000097882, Prmt9, ENSMUSG00000087750, Rbmxl1, Smad1, Otud4,
Anapc10, Abce1, Smarca5, Noazfp, Tecr, Gm26887, Mir27a, Mir24-2, Mir23a, Gm26532, Mir3074-2, Zswim4, D8Ertd738e, Nfix, Gadd45gip1, Farsa, Gcdh, Get3, Fbxw9, A230103J11Rik, Vps35, Orc6, 4921524J17Rik, 1700051O22Rik, Dnaja2,
Neto2, Mir8109, ENSMUSG00000098534, Gm27168, Gm10637, Brd7, Gm35850, ENSMUSG00000105321, Aktip, Gm45290, ENSMUSG00000099664, Gm45332, ENSMUSG00000110524, Nup93, Cpne2, Arl2bp, Katnb1, Gm31036, Kifc3, Cngb1, Gins3, Slc38a7, Got2, ENSMUSG00000109997, Dync1li2,
ENSMUSG00000110630, Pdp2, Ciao2b, ENSMUSG00000099465, B3gnt9, Nol3, Matcap1, ENSMUSG00000110611, Atp6v0d1, ENSMUSG00000104168, Nutf2, ENSMUSG00000110586, Pskh1, Chtf8, Rpl10-ps2, Vps4a, Gm16208, Terf2, Mir7075, ENSMUSG00000109868, D030068K23Rik, Txnl4b, Dhx38, Cmtr2, Hydin,
ENSMUSG00000097409, Gm53030, Aars1, Clec18a, Mlkl, Mir1957b, Znrf1, Cfdp1, Tmem231, Gabarapl2, Adamts18, Maf, Cmc2, Cenpn, Gan, Cibar2, Fendrr, Zcchc14, Zc3h18, Piezo1, Galns, Cbfa2t3, ENSMUSG00000110523, Acsf3, Gm39271,
Cdk10, Spata2l, Tubb3, Def8, Drc4, ENSMUSG00000094956, Ccsap, Egln1, Pcnx2, Coa6, Tomm20, Rbm34, ENSMUSG00000110492, ENSMUSG00000088580, Itgb1, Kbtbd3, Aasdhppt, Casp1, Casp4, Dync2h1, Dcun1d5, Tmem123, Birc3, Cep126, Gm47035,
Maml2, ENSMUSG00000111212, Mtmr2, 1700019J19Rik, Sesn3, Mre11a, Ankrd49, Med17, Pin1, Ppan, Dnmt1, Mrpl4, Icam4, Tyk2, Kri1, Cdkn2d, Spc24, Plppr2, Swsap1, Pigyl, Zfp809, Dpy19l1, E130101E03Rik, Eepd1, Acad8,
Thyn1, Vps26b, Ncapd3, Ntm, Zbtb44, Prdm10, 4930517E14Rik, Gm31497, Gm27201, Gm38346, Fli1, Gm31871, Ets1, Gm27240, Kirrel3, Srpra, Foxred1, Hyls1, Pate2, Ei24, Gm27219, Gm48717, Tmem218, Gm10177, Or10d5,
ENSMUSG00000111504, Gm16096, 1700063D05Rik, Gm48710, Gm35835, Sc5d, Thy1, Cbl, Hmbs, Vps11, Hyou1, ENSMUSG00000111088, Rps25, Trappc4, ENSMUSG00000060380, Ddx6, Scn2b, Scn4b, Gm47964, Fxyd6, Fxyd2, ENSMUSG00000096202, ENSMUSG00000074373, Zpr1, 4930448E22Rik,
2900052N01Rik, ENSMUSG00000094893, Gm47160, ENSMUSG00000111570, Htr3b, Usp28, Tmprss5, Ncam1, Gm47543, Bco2, Il18, Dixdc1, Alg9, Ppp2r1b, Sik2, Gm32742, Gm47828, Ddx10, Exph5, Poglut3, 4930550C14Rik, Npat, Atm, Acat1, Elmod1,
Idh3a, ENSMUSG00000110867, Mir5710, Ireb2, Hykk, Gm47887, Fbxo22, Etfa, Rcn2, Tspan3, Gm37842, Gm36940, Gm47175, Lingo1, Snupn, Sin3a, Cox5a, Csk, Cyp1a1, Gm17231, Arid3b, Stra6, Islr2, 1600029O15Rik, Pml,
Nptn, Arih1, Celf6, Pkm, Gm49759, Lrrc49, B930092H01Rik, ENSMUSG00000074256, Anp32a, Calml4, Pias1, ENSMUSG00000094201, Gm36033, Snapc5, Map2k1, Ints14, Dpp8, Parp16, ENSMUSG00000095738, Ubap1l, Ppib, Rps27l, ENSMUSG00000089450, Gm18587, ENSMUSG00000086399,
Ccnb2, Rnf111, Sltm, Tcf12, ENSMUSG00000104432, Prtg, ENSMUSG00000096559, Rsl24d1, Myo5a, Lrrc1, ENSMUSG00000099094, Gclc, ENSMUSG00000111580, Elovl5, Fbxo9, ENSMUSG00000065037, Mto1, Gm17324, Eef1a1, Cdc50a, ENSMUSG00000099016, Mei4, ENSMUSG00000111774, Elovl4, Ibtk,
ENSMUSG00000103715, Tbx18, Snhg5, Tmed3, Tbc1d2b, Plscr4, Plod2, B430319G15Rik, Slc9a9, Xrn1, ENSMUSG00000097777, Gm37195, ENSMUSG00000056418, Gm50488, Rasa2, Zbtb38, Nmnat3, Faim, Mras, Dbr1, Dzip1l, Nck1, ENSMUSG00000100807, Cep63, Anapc13,
Cdv3, 5830418P13Rik, Gm47328, ENSMUSG00000085168, Bfsp2, Gm29154, Ackr4, Gm47000, Gm29208, Ppm1m, Rpl29, Pcbp4, Gm28959, Gm37612, Hyal3, Naa80, Ifrd2, Gm16343, Apeh, Gpx1, Gm37401, Impdh2, Dalrd3, Wdr6, Shisa5,
Trex1, Plxnb1, Nme6, ENSMUSG00000070282, Mir6236, Elp6, Gm42638, Setd2, Gm42470, Ccrl2, Mlh1, Epm2aip1, Mir128-2, Arpp21, Ubp1, Fbxl2, Cnot10, ENSMUSG00000052724, Tgfbr2, Vill, Plcd1, Oxsr1, Scn5a, Scn11a, Rpl14,
Gm39456, Gm47069, Ctnnb1, ENSMUSG00000110751, Ss18l2, Zbtb47, ENSMUSG00000097820, Gask1a, Snrk, Gm47122, Ano10, Abhd5, Gm47133, Zfp445, 1110059G10Rik, Kif15, Tmem158, Lars2, Ccr9, Slc6a20a, Gm17200, Fyco1, Ccr5, ENSMUSG00000110834, Flicr,
Ppp1r3f, Wdr45, Gm45208, Gripap1, Pqbp1, Timm17b, Wdr13, Gm14493, Atp6ap2, Usp9x, Kdm6a, Cdk16, Cfp, Zfp182, Zfp300, Wdr44, Steep1, ENSMUSG00000080942, C1galt1c1, Gria3, Xiap, ENSMUSG00000086173, Arhgap4, Naa10, Flna,
Gdi1, F8, Fundc2, Vbp1, Dmd, Gk, Tasl, Klhl15, Zc4h2, Arr3, Slc7a3, Foxo4, Il2rg, ENSMUSG00000092463, Cxcr3, Ercc6l, Hdac8, Abcb7, Pbdc1, Chmp1b2, Sh3bgrl, Chm, Rpl36a, Armcx1, Gprasp1,
Armcx5, Prps1, Mid2, Pak3, Sertm2, Ribc1, Smc1a, Mageh1, 9530051G07Rik, Nbdy, ENSMUSG00000109128, Gemin8, Tceanc, Gm15232, Tmsb4x, Mid1, G530011O06Rik, Asmt, ENSMUSG00000079806, ENSMUSG00000102039
